Organism: Homo sapiens
Source: ChEA3 tissue library, brain
Content: genes co-expressed with the factor in samples of this tissue

Co-expressed genes (300):
RPS20P23, BECN2, OR10J2P, RP11-108F13.2, LEUTX, MTND1P2, LHFPL7, AC090958.5, RP11-91P24.3, RP11-302F12.1, RP11-816B4.1, OTOP1, ZNF692, CH17-248H7.3, SLC26A3, RHEBP3, CH17-164J11.1, PRKCD, AMD1P3, HNRNPA1P27, RP11-459D20.1, PP2D1, VSIG10, BNIP3P39, LINC00266-2P,
SEPHS2, ZNF839P1, HOXC11, CRISPLD1, SIGLEC9, HIVEP1, CNNM4, RP5-1041C10.3, PLK4, ENPP7P1, C4orf17, ARL9, EIF1P6, MBTPS1, OR10AB1P, RP11-443P15.2, PLXNC1, PSAPL1, SF3B3, HOXC10, PVRIG, KRT7, GAPDHP32, PKP3, G6PD,
OFD1P1Y, TACSTD2, KRT8P18, IL17REL, KRT80, KIF14, NQO1, MYEOV, NKX2-8, MT1B, TTC4P1, PKM, RP13-1032I1.10, SFN, TMEM177, SRXN1, GPRC5A, KRT19, TENT5A, TAGLN2, AREG, ST14, LAMB3, AKR1C3, SPG21,
USE1, MST1R, CTAGE8, XXBAC-BPG246D15.9, LAD1, C19orf33, RSU1P1, AKR1B10, PERM1, SACK1H, IRAK1, SLC7A5, ACSM5, ITPR3, MTND5P21, ST3GAL6, C1orf116, EVPL, GJB3, EDN1, SLC6A19, AKR1C2, CLDN7, C11orf86, SBNO2,
DARS1, CDNF, RHOD, SLC4A2, ZNF814, GJD3, PRAME, EPS8L2, CLDN3, BHLHA15, PRSS22, RAD54B, CDK20, EPHX1, CATSPERE, SQSTM1, PRSS8, TEAD3, AC007347.1, S100A11, ETS1, CBLC, MYO1C, PSG4, PFN1,
AKR1C7P, CSF1, TXNRD1, KRTAP2-3, DLX4, SPEN, PPAN-P2RY11, MISP, TMEM238, ADAM15, ANO9, LSR, SPINT1, KDF1, MSC, PRR15L, MFSD6L, PXN, KIF13A, EHF, AZGP1, OSGIN1, SECTM1, RP11-123C21.2, STXBP2,
TRAPPC11, PLEKHG4, BCL9L, TM4SF1, NXF1, HDGF, NKAPL, ARHGEF5, RBBP8NL, EIF3B, SLC35B2, LNPK, PIEZO1, OSMR, KRT23, TRMT13, ZNF887P, MSLN, ALDH3A1, EPCAM, GAL, RPL18AP7, CTD-2301A4.3, PERP, CST6,
PLEKHN1, LRRC59, KCNN4, EIF5A, RAVER1, KRT87P, ADGRE5, CYCSP35, P2RY2, NIBAN2, PPOX, SHC1, CLDN4, GAGE1, VARS1, ADAT1, MKI67, RP11-490K7.4, AKR1C1, COL9A1, CDKN2A, IGHVII-28-2, BNC1, S100A2, ELF3,
TBX3, PITX1, FOXF1, MYBL1, KRT16P2, MUC5B, KRT81, FLII, S100A16, LY6E, TNS3, P4HB, SEMA4B, CALML5, ZBTB7B, NFKB2, TRIM29, RP4-614O4.11, ACTN4, RPL12P44, PLP2, DSG2, RP11-631M6.3, NBEAL2, ENTREP3,
MUC16, SLC35F3, MARK2P4, MAGEB6, EHBP1L1, TMEM54, XAGE1A, S100A14, ABCC3, SLCO1B3, MCIDAS, SLPI, PSAT1P3, GRN, ARPC1B, CERS2, FGFBP1, P2RY6, ASPH, MUC1, HMGA1P5, AC234582.1, SQOR, ARL14, HOXD13,
PKP1, VTCN1, ICAM1, MLNR, TGM2, HORMAD1, ESRP1, MTHFD1L, RHOF, CAVIN1, DIXDC1, AC234582.2, TFCP2L1, LMNB2, CDA, ADGRG6, YTHDF1, AC009060.2, GRB7, CUL7, LCN2, OGFR, TICAM1, FTL, AK4P4,
AC009022.1, EIF4G1, GANAB, SPINT2, TRNP1, TAP2, AASS, RP11-350J20.9, ZNF821, TAF6, KLF5, ITGA3, HMGA1, FAM184A, TRIM28, NCLN, STAG3, PLA2G4F, MYOF, ZYX, RP11-411B10.4, EVC2, SDC1, RPS2P5, MFGE8

Transcription factor: HOXC13 (homeobox C13)
